# POTASSIUM DICHROMATE

Organism: Homo sapiens
Source: DSigDB
Evidence: PubChem bioassay activity

Targets (7):
- TDP1 (tyrosyl-DNA phosphodiesterase 1): Potency 16.7889 uM
- CYP19A1 (cytochrome P450 family 19 subfamily A member 1): Potency 2.4559 uM; Potency 13.3332 uM
- NR3C1 (nuclear receptor subfamily 3 group C member 1): Potency 12.5893 uM
- TP53 (tumor protein p53): Potency 10.0 uM
- MAPT (microtubule associated protein tau)
- NFE2L2 (NFE2 like bZIP transcription factor 2): Ratio Potency (uM) 6.16905 uM
- NR1H4 (nuclear receptor subfamily 1 group H member 4): Ratio Potency (uM) 5.87451 uM
